# positive regulation of mitotic cell cycle phase transition (GO:1901992)

Organism: Mus musculus
Source: miEAA, GO Annotations indirect mature

microRNAs (9):
- mmu-miR-124-3p
- mmu-miR-145a-5p
- mmu-miR-15a-5p
- mmu-miR-3071-5p
- mmu-miR-329-3p
- mmu-miR-34b-5p
- mmu-miR-362-3p
- mmu-miR-758-3p
- mmu-miR-7b-5p
